# RNA polymerase II proximal promoter sequence-specific DNA binding

Organism: Homo sapiens
Source: miEAA, miRPathDB GO Molecular function mature

microRNAs (97):
hsa-let-7f-2-3p, hsa-miR-101-3p, hsa-miR-106a-5p, hsa-miR-10a-3p, hsa-miR-10b-5p, hsa-miR-1185-1-3p, hsa-miR-1185-2-3p, hsa-miR-125a-5p, hsa-miR-125b-5p, hsa-miR-126-3p, hsa-miR-1277-5p, hsa-miR-128-3p, hsa-miR-130a-3p, hsa-miR-130b-3p, hsa-miR-133b, hsa-miR-135a-5p, hsa-miR-135b-5p, hsa-miR-138-5p, hsa-miR-140-5p, hsa-miR-144-3p, hsa-miR-145-5p, hsa-miR-149-5p, hsa-miR-155-5p, hsa-miR-15a-5p, hsa-miR-17-5p,
hsa-miR-182-5p, hsa-miR-185-5p, hsa-miR-18a-5p, hsa-miR-190a-3p, hsa-miR-196b-5p, hsa-miR-198, hsa-miR-199a-5p, hsa-miR-19a-3p, hsa-miR-19b-3p, hsa-miR-200a-3p, hsa-miR-200a-5p, hsa-miR-200b-3p, hsa-miR-200b-5p, hsa-miR-200c-3p, hsa-miR-203a-3p, hsa-miR-204-5p, hsa-miR-205-5p, hsa-miR-206, hsa-miR-21-5p, hsa-miR-211-5p, hsa-miR-214-3p, hsa-miR-22-3p, hsa-miR-223-3p, hsa-miR-2277-5p, hsa-miR-27a-3p,
hsa-miR-27b-3p, hsa-miR-29a-3p, hsa-miR-29b-3p, hsa-miR-30c-5p, hsa-miR-30d-5p, hsa-miR-31-5p, hsa-miR-320c, hsa-miR-323a-3p, hsa-miR-324-5p, hsa-miR-326, hsa-miR-33a-5p, hsa-miR-33b-5p, hsa-miR-34a-5p, hsa-miR-34c-5p, hsa-miR-3683, hsa-miR-3692-3p, hsa-miR-374a-5p, hsa-miR-378a-3p, hsa-miR-410-3p, hsa-miR-423-5p, hsa-miR-429, hsa-miR-4467, hsa-miR-449a, hsa-miR-4536-3p, hsa-miR-4708-3p,
hsa-miR-4755-5p, hsa-miR-485-3p, hsa-miR-488-5p, hsa-miR-5011-5p, hsa-miR-517b-3p, hsa-miR-519a-3p, hsa-miR-519b-3p, hsa-miR-519c-3p, hsa-miR-539-3p, hsa-miR-574-3p, hsa-miR-592, hsa-miR-605-5p, hsa-miR-6069, hsa-miR-6512-5p, hsa-miR-6781-5p, hsa-miR-6810-5p, hsa-miR-6832-3p, hsa-miR-6835-3p, hsa-miR-9-5p, hsa-miR-92a-1-5p, hsa-miR-92a-2-5p, hsa-miR-93-5p
